Organism: Danio rerio
Source: ZFIN single-gene phenotypes, by affected structure or process
Aspect: biological process

Genes whose perturbation gives this phenotype (4):
- aldh1a2 (aldehyde dehydrogenase 1 family, member A2): (decreased process quality) sk71Tg + MO2-aldh1a2 ZDB-PUB-130903-28; (process quality) WT + MO1-aldh1a2 ZDB-PUB-100504-7
- apc (APC regulator of WNT signaling pathway): (disrupted) apc<hu745/hu745> ZDB-PUB-101004-15
- pknox1.2 (pbx/knotted 1 homeobox 1.2): (process quality) WT + MO1-pknox1.2 ZDB-PUB-100504-7
- rdh10a (retinol dehydrogenase 10a): (decreased occurrence) sk72Tg + MO1-rdh10a + MO2-rdh10a + MO4-tp53 ZDB-PUB-150924-8

Phenotype: retinoic acid receptor signaling pathway
A nuclear receptor-mediated signaling pathway initiated by a retinoic acid binding to an intracellular receptor of the nuclear receptor protein family, and ending with regulation of a downstream cellular process, e.g. transcription.
Identifier: GO:0048384
Synonyms: nuclear receptor-mediated retinoic acid signaling pathway; RAR signaling pathway; retinoic acid receptor signalling pathway
Parent terms: is a hormone-mediated signaling pathway; is a nuclear receptor-mediated signaling pathway
